Organism: Rattus norvegicus
Source: Gene Ontology annotations
Aspect: cellular component
Evidence codes: ISO sequence orthology

Genes annotated directly (2):
- Col11a1: part of, ISO
- Col2a1: part of, ISO

GO term: collagen type XI trimer
A collagen heterotrimer containing type XI and type II alpha chains in alpha1(XI) alpha2(XI) alpha1(II) trimers; type XI collagen triple helices associate to form fibrils.
Identifier: GO:0005592
Parent terms: is a fibrillar collagen trimer
